# lipid binding

Organism: Danio rerio
Source: Gene Ontology annotations
Aspect: molecular function
Evidence codes: IBA biological aspect of ancestor; IEA electronic annotation; IMP mutant phenotype; ISS sequence or structural similarity

Binding to a lipid.

Genes annotated directly (5):
- acbd6 (acyl-CoA binding domain containing 6): enables, IMP PMID:37951597
- apoa1a (apolipoprotein A1a): enables, IEA; ISS
- apol (apolipoprotein L): enables, IEA; IBA
- apol1 (apolipoprotein L1): enables, IEA; IBA
- apold1b (apolipoprotein L domain containing 1b): enables, IEA; IBA

Genes annotated directly: enables, IEA (65):
cert1a, fabp10a, fabp1a, stard8, osbpl11, cert1b, stard13a, star2, acot11b, osbpl10b, apoa1b, apoda.2, osbpl7, esyt1b, apoa4b.2, fabp1b.2, si:dkeyp-23e4.3, fabp1b.1, stard5, osbpl5, osbpl3a, dlc1, osbp2b, esyt2a, rbp5,
osbpl10a, osbpl6, afp4b, si:ch211-285c6.3, stard15, star, si:cabz01007807.1, osbp, si:ch211-285c6.2, rbp7a, osbpl8, bpifcl, acot12, esyt2b, stard3, acot11a, si:ch211-217i17.1, apoda.1, si:ch73-122k23.1, apoeb, esyt3, stard9, osbp2a, apoa4a, stard7,
osbpl2a, stard4, osbpl2b, fabp10b, esyt1a, stard13b, si:dkey-192d15.2, pdzd8, osbpl1a, osbpl3b, tex2, tex2l, rbp1.1, apold1a, stard10

Genes annotated directly: enables, IBA (4):
- fis1 (fission, mitochondrial 1)
- unc119b (unc-119 lipid binding chaperone B)
- scarb1 (scavenger receptor class B, member 1)
- unc119a1 (unc-119 lipid binding chaperone a1)

Further genes annotated to more specific terms (267):
cpne5a, havcr2, tns2b, paqr7b, braf, vav2, c2cd5, eea1, syt5b, gsna, sdc4, hamp, snx27a, plekhn1, syt3, gc, prkd3, syt11b, prkci, exoc1, acbd3, cpne4b, syt17, syt14a, erlin1,
si:ch211-266c8.2, acbd5a, myo9ab, prkceb, esr2b, gltpd2b, zfyve26, esr1, pcyt1bb, golph3b, scin, gle1, nup35, akap13b, scap, esrrgb, wdr45b, crp5, snx10b, arap3, vtg2, fitm1l, veph1, dennd1c, tlr4bb,
dgkb, vav1, chn2, prkchb, esrra, cpne7, anxa11a, tecpr1a, syt10, psd2, epn3b, pacsin1a, prkd4, myo9bl, opa1, vav3a, paqr7a, cln8, arhgap9, snap91a, wipi2, arfip2b, hip1ra, cptp, arfip2a,
prkd1, sestd1, rubcn, arfip1, unc13bb, arap1a, arhgap21a, cpne1, arhgap45a, smo, pla2g4c, prkcea, si:ch73-55i23.1, snx20, rassf3, fcho2, zfyve1, arap1, tmem175, gper1, arhgap45b, pla2g4aa, wu:fj42b12, ksr1a, cpne2,
rasa4, def8, syt2a, cpne5b, pla2g1b, ksr1b, syt7a, si:ch1073-416j23.1, akap13a, gpr17, esr2a, gramd2aa, pitpnb, tns1a, bin1a, acbd5b, caspb, pacsin1b, vps36, zfyve9b, rasgrp4, phlda2, sptbn4a, mapkap1, tns1b,
anxa1a, cita, fer1l6, snx11, bbs5, rho, cyp27c1, rock1, znf365, cdc42bpab, syt1a, pla2g4ab, si:ch211-200p22.4, picalma, arhgef2b, amer1, phlda3, prkcaa, kmt2a, syt2b, si:dkey-172j4.3, arhgap29a, uqcc3, tns2a, hip1,
rasgrp2, arhgef28a, sptbn5, syt13, rhol, si:ch211-176g13.8, gmip, plekha8, gltpd2a, spata18, zmp:0000001084, prkcdb, ninj1, raf1b, prkcg, epn1a, zfyve9a, ly96, anxa11b, gpr183b, esrrb, pitpnab, scinlb, vav3b, unc13a,
syt11a, eci2, prkcq, vdra, acox3, vill, sytl5, prkd2, snx10a, dgkg, acoxl, myo9b, raf1a, cd59a, unc13c, anxa1b, zranb2, slc38a9, apoc1, f2rl2, si:ch211-51c14.1, npc1, bin1b, anxa3a, citb,
ly97.2, flii, tlr4ba, golph3l, cpne9, rock2b, cdc42bpb, clvs2, dgkab, tlr4al, arhgef18b, syt7b, rasa2, arhgap21b, gltpa, ksr2, insig1, dgkh, sptbn1, arhgef2a, exoc7, cpne8, cpne4a, farp1, dgkaa,
prkcab, vdrb, si:ch211-11n16.2, fitm2, cpne3, anxa4, syt6a, sptbn4b, rag2, sptb, cdc42bpaa, zfyve16, pacsin2, npc2.1, snx22, gpr183a, crp7, gpr34l, soat1, syt9a, hip1rb, esrrga, nme3, crp2, sap30l,
stac, zfyve28, snx14, si:dkey-6n21.13, otop1, rock2a, dgke, gabarapa, mymx, sptbn2, zgc:162608, unc13ba, rassf5, picalmb, dennd1a, wdr45, amer2

Identifier: GO:0008289
Parent terms: is a binding
Child terms with annotated genes: lipopolysaccharide binding (12); steroid binding (46); fatty acid binding (11); phospholipid binding (155); triglyceride binding (2); isoprenoid binding (3); diacylglycerol binding (70); lipid antigen binding (2); sphingolipid binding (7); fatty acid derivative binding (6)
